ZNF234 (zinc finger protein 234)
Homo sapiens, ChEA3 tissue library, colon

Content: genes co-expressed with the factor in samples of this tissue

Co-expressed genes (300):
KIR3DX1, ZNF285, CNTNAP4, NOPCHAP1, KRT18P59, ADAM29, NTRK3, HTRA4, EPPIN, AC008072.1, CNTN6, L3MBTL4, ZNF780A, RP11-589F4.2, LINC02898, KCNMB3, SLC30A8, UNC13C, OR9N1P, AGBL1, CCDC169, TOGARAM2, CFAP221, CFAP251, RGSL1,
FGF13, LRRC72, GALR1, OR10AE1P, CACNB4, AKR1B15, PUS7L, AMER3, RP13-177J6.4, CHRM5, CTCFL, SPATA6L, ZDHHC15, CDH12, FRMPD2, KCNA7, GRM6, C2orf81, CRISP1, PLA2G2C, ANKRD20A3P, YWHAQP5, KLRD1, ERVW-1, GRM7,
LCLAT1, HNRNPA1P54, ZNF382, MTND1P3, ZNF542P, TPTE, CLN5, SLC4A5, SEL1L2, CEP126, APOL4, SLC12A3, PCDHA9, KIF6, ZNF445, VN2R3P, LDHAL6CP, TYR, UNC80, DENND2C, EFCAB6, TRMT9B, CYCTP, MRLN, SLC1A6,
SRD5A1, PARP15, RP11-9J18.1, AC000367.1, HTN1, CCDC122, STK33, TPH2, CLLU1, C4orf17, OLA1P3, TIGD1, CREG2, RP11-346I3.2, ADAM32, BPIFC, CALCR, GPR137C, SERPINB13, TMEM247, OR8B6P, SSX6P, OPRM1, SCAND2P, KCNB1,
CIROZ, PGBD4, KCNV1, SPTLC3, ZNF471, MCF2L2, TRIM49, TRAPPC3L, NPFFR1, CCDC144A, PCDHA4, AP002962.1, ZNF419, FBXO15, TMPRSS11B, CFAP69, LDHAL6A, SEC14L3, ZNF493, EFL1P2, FAM228B, CDK4P1, CNBD1, ZC3H11D, CASP14,
CTD-2554C21.2, RP11-386I23.1, EFCAB3, MTRFR, RP11-4M23.7, HRH4, ANKRD30A, TET1P1, ABCA9, RPS5P7, TMC2, KYNU, JAKMIP2, C1orf146, HSPE1P23, FAM241A, RP11-241F15.3, ZNF37BP, INTU, RP11-574M7.1, SSTR2, ZNF480, MAGI2, RP11-365F18.3, RP11-465I4.3,
USH2A, RPL21P135, POU5F2, POTEC, SLITRK5, SLC4A8, INTS4P1, FRK, ZMAT4, ANGPT4, MACROD2, MAS1, CYB5R5, CYP46A1, ZNF562, SCRG1, MTND5P33, CUBNP1, OR4C2P, RPL7P46, TCTN1, PLEKHA1, RP11-126M14.1, RPS4XP5, ZFP82,
RILPL1, TECRL, GOLGA8G, L2HGDH, KRTAP9-6, FRRS1L, ZNF99, ZNF225, SLFN12L, ZAN, RP5-1000K24.2, ASPA, TCAF2, GTF2IP11, OR5BS1, RP11-484L7.2, GADL1, TMEM116, PLEKHD1, ZNF527, METTL6, FYB2, AP003068.18, GRK7, TPTE2P2,
ELSPBP1, ZNF670-ZNF695, ZNF37A, AL023806.1, OPA3, PLEKHA5, TMEM232, KCNH5, GLIPR1L2, ZNF72BP, CDC20B, AC008132.13, CYLC2, PPP5D1P, RPA4, PATE4, A2ML1, RP11-296C13.1, RP11-681L4.2, SULT1C5P, RPL37P4, RP11-1113C11.2, ZP2, OLAH, ZKSCAN3,
PIWIL3, ZNF385D, MYO16, PGBD2, AC097533.1, RDH16, DYNAP, PDE11A, CPAMD8, RP5-1158E12.2, IQCF3, FAM9B, CYP4F8, CTB-179I1.1, FAM221A, TTC34, CCDC125, CA14, USP8, PKD1L2, MCHR2, RP4-673D20.3, CSMD3, ZNF470, NEGR1,
RP11-402K9.1, TTC7B, RP11-805L22.2, WNK3, EYS, RP11-642E20.2, ACBD7, NXNL2, AC007040.11, EFHC1, CCDC144BP, MPPED2, NFX1, AMD1P4, WDR17, C2orf92, ZNF726, CFAP74, GTF2IP7, ZSCAN30, CACNA1A, GALNTL5, FBXL20, PRAMEF31P, CCDC30,
TRIM49D2, RP11-368M16.3, FBXW12, AL357140.1, ZNF333, PRUNE1P1, RP4-669B10.6, SRRM1P2, CCL16, CFAP52, MGAT4C, INO80C, TYW5, DRC3, LRRC2, NEK5, PTPRT, TERB1, ZNF626, ARL10, NMNAT1P1, ADGRD2, XRCC2, AP006285.1, AP006285.2
